right ventricular cardiac muscle tissue morphogenesis
Rattus norvegicus, Gene Ontology annotations

The process in which the anatomical structures of the right cardiac ventricle muscle are generated and organized.

Identifier: GO:0003221
Synonyms: right ventricle myocardium morphogenesis
Parent terms: is a ventricular cardiac muscle tissue morphogenesis; part of cardiac right ventricle morphogenesis
Child terms with annotated genes: right ventricular compact myocardium morphogenesis (1)
Aspect: biological process
Evidence codes: IEA electronic annotation; ISO sequence orthology

Genes annotated directly (2):
- Nkx2-5 (NK2 homeobox 5): involved in, ISO
- Zfpm2 (zinc finger protein, multitype 2): involved in, IEA; ISO

Further genes annotated to more specific terms (1):
Chd7
